# actin filament binding

Organism: Homo sapiens
Source: Gene Ontology annotations
Aspect: molecular function
Evidence codes: IBA biological aspect of ancestor; IDA direct assay; IEA electronic annotation; IMP mutant phenotype; IPI physical interaction; ISS sequence or structural similarity; NAS non-traceable author statement; TAS traceable author statement

Binding to an actin filament, also known as F-actin, a helical filamentous polymer of globular G-actin subunits.

Genes annotated directly (87):
- ABL2 (ABL proto-oncogene 2, non-receptor tyrosine kinase): enables, TAS PMID:20841568
- ACTN1 (actinin alpha 1): enables, IDA PMID:11223950; IBA; IEA
- ACTN4 (actinin alpha 4): enables, IDA PMID:12411747; IMP PMID:25918384; IBA
- ACTR2 (actin related protein 2): contributes to, IDA PMID:11741539; IBA
- ACTR3 (actin related protein 3): contributes to, IDA PMID:11741539; IBA
- ADD1 (adducin 1): enables, IDA PMID:7642559; IBA
- ADD2 (adducin 2): enables, IDA PMID:7642559; IBA
- AFDN (afadin, adherens junction formation factor): enables, IDA PMID:16882694
- AIF1 (allograft inflammatory factor 1): enables, IDA PMID:16049345; IDA PMID:18699778; IBA; IEA
- AIF1L (allograft inflammatory factor 1 like): enables, IDA PMID:18699778; IBA; IEA
- ANTXR1 (ANTXR cell adhesion molecule 1): enables, IDA PMID:16762926
- ANXA8 (annexin A8): enables, IDA PMID:16638567
- ARPC1B (actin related protein 2/3 complex subunit 1B): contributes to, IDA PMID:11741539
- ARPC2 (actin related protein 2/3 complex subunit 2): contributes to, IDA PMID:11741539
- ARPC3 (actin related protein 2/3 complex subunit 3): contributes to, IDA PMID:11741539; IBA
- ARPC4 (actin related protein 2/3 complex subunit 4): contributes to, NAS PMID:11162547; IDA PMID:11741539
- ARPC5 (actin related protein 2/3 complex subunit 5): contributes to, IDA PMID:11741539
- AVIL (advillin): enables, IDA PMID:29058690; IEA; IBA
- BIN1 (bridging integrator 1): enables, IDA PMID:26506308
- BLOC1S6 (biogenesis of lysosomal organelles complex 1 subunit 6): enables, IDA PMID:12019270; IEA
- CACNB2 (calcium voltage-gated channel auxiliary subunit beta 2): enables, IEA; ISS PMID:25533460
- CAMSAP3 (calmodulin regulated spectrin associated protein family member 3): enables, IDA PMID:27693509
- CFL1 (cofilin 1): enables, IDA PMID:11812157; ISS; IBA; IEA
- CFL2 (cofilin 2): enables, ISS; IBA
- CLASP2 (cytoplasmic linker associated protein 2): enables, IDA PMID:24520051
- CORO1A (coronin 1A): enables, IDA PMID:15601263; IMP PMID:22364218; IMP PMID:23100250; IDA PMID:7758584; 2 more
- CORO1B (coronin 1B): enables, IDA PMID:17456547; IMP PMID:22364218; IBA; IEA
- CORO1C (coronin 1C): enables, IMP PMID:22364218; IBA; IEA
- CTNNA2 (catenin alpha 2): enables, IDA PMID:30013181; IEA; IBA
- DSTN (destrin, actin depolymerizing factor): enables, IDA PMID:11812157; IDA PMID:8399167; IBA; IEA
- EFHD2 (EF-hand domain family member D2): enables, IDA PMID:35524157
- EGFR (epidermal growth factor receptor): enables, IDA PMID:14702346
- ESPN (espin): enables, IBA; ISS PMID:8799813
- EZR (ezrin): enables, IDA PMID:10793131
- FLNA (filamin A): enables, IDA PMID:2391361; IDA PMID:25358863; IDA PMID:3138234; IDA PMID:4044584; 1 more
- FSCN1 (fascin actin-bundling protein 1): enables, IDA PMID:17671164; IDA PMID:21685497; IDA PMID:8999969; IEA; 1 more
- FSCN2 (fascin actin-bundling protein 2, retinal): enables, IEA; ISS; IBA
- GAS2L2 (growth arrest specific 2 like 2): enables, IDA PMID:12584248; IBA
- GJB6 (gap junction protein beta 6): enables, IDA PMID:19285977
- HCLS1 (hematopoietic cell-specific Lyn substrate 1): enables, TAS PMID:23001182
- HIP1 (huntingtin interacting protein 1): enables, IDA PMID:18790740; IBA
- HIP1R (huntingtin interacting protein 1 related): enables, IDA PMID:16415883; IBA; IEA
- IQGAP2 (IQ motif containing GTPase activating protein 2): enables, IDA (part of platelet; part of thrombin-activated receptor signaling pathway; part of regulation of actin cytoskeleton organization) PMID:12515716; IBA
- ITPRID2 (ITPR interacting domain containing 2): enables, IDA PMID:14673706; IBA
- KPTN (kaptin, actin binding protein): enables, IDA PMID:10099934; IBA
- LCP1 (lymphocyte cytosolic protein 1): enables, IMP PMID:16636079; IEA; ISS; IBA
- LIMA1 (LIM domain and actin binding 1): enables, IDA PMID:12566430; IBA; IEA
- LUZP1 (leucine zipper protein 1): enables, IDA PMID:30990684
- MACF1 (microtubule actin crosslinking factor 1): enables, NAS PMID:10529403; NAS PMID:10559237; IDA PMID:27693509
- MAP1S (microtubule associated protein 1S): enables, IDA PMID:15528209
- MARCKS (myristoylated alanine rich protein kinase C substrate): enables, TAS PMID:1560845; IBA; IEA
- MISP (mitotic spindle positioning): enables, IMP PMID:23509069
- MYH10 (myosin heavy chain 10): contributes to, IMP PMID:24072716 | enables, IDA PMID:15845534; IEA; IBA
- MYH14 (myosin heavy chain 14): contributes to, IDA PMID:24072716 | enables, IEA
- MYH3 (myosin heavy chain 3): enables, IMP (occurs in embryo; part of embryo development) PMID:16642020; IEA; IBA
- MYH8 (myosin heavy chain 8): enables, TAS (occurs in perinatal stage; occurs in cell of skeletal muscle) PMID:2373371; IEA; IBA
- MYH9 (myosin heavy chain 9): contributes to, IDA PMID:24072716 | enables, IDA PMID:12237319; IDA PMID:14508515; IDA PMID:15845534; NAS PMID:16403913; 2 more
- MYL4 (myosin light chain 4): enables, IMP PMID:9738905
- MYO10 (myosin X): enables, ISS; IBA
- MYO16 (myosin XVI): enables, IBA; ISS PMID:11588169
- MYO18A (myosin XVIIIA): enables, IDA PMID:23990465; IBA
- MYO1B (myosin IB): enables, IMP PMID:21666684; IEA
- MYO1E (myosin IE): enables, IDA PMID:11940582
- MYO6 (myosin VI): enables, IDA PMID:9852149; IEA; ISS
- MYO7A (myosin VIIA): enables, IDA PMID:21687988
- NEBL (nebulette): enables, IDA PMID:10470015; IEA; IBA
- NEXN (nexilin F-actin binding protein): enables, IDA PMID:15823560
- PHPT1 (phosphohistidine phosphatase 1): enables, IDA PMID:27924678
- PLS1 (plastin 1): enables, TAS PMID:8139549; IEA; IBA
- POF1B (POF1B actin binding protein): enables, IMP PMID:16773570; IBA
- RCSD1 (RCSD domain containing 1): enables, IPI with UniProtKB:P47754 PMID:15850461; IPI with UniProtKB:P47757 PMID:15850461; IBA
- SCIN (scinderin): enables, IEA; ISS; IBA
- SHROOM1 (shroom family member 1): enables, IEA; IBA; ISS PMID:16684770
- SHROOM2 (shroom family member 2): enables, IEA; IBA; ISS PMID:16684770
- SHROOM4 (shroom family member 4): enables, IEA; ISS; IBA
- SPTA1 (spectrin alpha, erythrocytic 1): enables, TAS PMID:1634521; IBA
- SPTB (spectrin beta, erythrocytic): enables, IDA PMID:16060676; IBA; IEA
- SVIL (supervillin): enables, IDA PMID:12711699; IEA; IBA
- SYNE3 (spectrin repeat containing nuclear envelope family member 3): enables, IMP PMID:22518138; IBA
- TNNI3 (troponin I3, cardiac type): enables, IPI with UniProtKB:P58772, UniProtKB:P68135 PMID:25771144; IPI with UniProtKB:P68135 PMID:25771144
- TPM1 (tropomyosin 1): enables, ISS; IBA
- TRIOBP (TRIO and F-actin binding protein): enables, IDA PMID:11148140; IBA
- TTN (titin): enables, IDA PMID:9501083
- TULP1 (TUB like protein 1): enables, IDA PMID:16303976; IBA
- VIL1 (villin 1): enables, IDA PMID:11500485; IDA PMID:15096633; IDA PMID:19808673; IEA; 1 more
- XIRP1 (xin actin binding repeat containing 1): enables, IMP PMID:15454575; IBA
- XIRP2 (xin actin binding repeat containing 2): enables, IMP PMID:15454575; IBA

Genes annotated directly: enables, ISS (6):
ABI3 CYFIP1 MYO1D PICK1 SHTN1 SYNE1

Genes annotated directly: enables, IEA; IBA (21):
CAPG, CTNNA1, CTNNA3, ERMN, FLII, FSCN3, GSN, MYH1, MYH11, MYH13, MYH15, MYH2, MYH4, MYH6, MYH7, MYH7B, NEB, NRAP, PLS3, SHROOM3, VILL

Genes annotated directly: enables, IBA (46):
ABLIM1 ABLIM2 ABLIM3 ADD3 CAPZA1 CAPZA2 CAPZA3 CLMN CNN1 CNN2 CNN3 CORO2A CORO2B CORO7 COTL1 DMTN EHBP1 EHBP1L1 FHOD1 FHOD3 FMNL2 FMNL3 GAS2 GAS2L1 GAS2L3
IQGAP1 IQGAP3 LIMD2 MARCKSL1 MICAL1 MICALL1 MPRIP MYO18B MYO9A MYO9B PPP1R9A SAMD14 SPTAN1 SPTBN1 SPTBN2 SPTBN4 TAGLN2 TAGLN3 TPM3 TWF1 TWF2

Genes annotated directly: enables, IEA (19):
- CTNNAL1 (catenin alpha like 1)
- PLEC (plectin)
- MYO1A (myosin IA)
- PANX1 (pannexin 1)
- TLN1 (talin 1)
- FLNB (filamin B)
- ARHGAP27 (Rho GTPase activating protein 27)
- KBTBD13 (kelch repeat and BTB domain containing 13)
- FERMT1 (FERM domain containing kindlin 1)
- CD2AP (CD2 associated protein)
- AJUBA (ajuba LIM protein)
- ABL1 (ABL proto-oncogene 1, non-receptor tyrosine kinase)
- TLN2 (talin 2)
- FLNC (filamin C)
- CDK5R1 (cyclin dependent kinase 5 regulatory subunit 1)
- PKNOX2 (PBX/knotted 1 homeobox 2)
- FERMT2 (FERM domain containing kindlin 2)
- VPS16 (VPS16 core subunit of CORVET and HOPS complexes)
- EEF2 (eukaryotic translation elongation factor 2)

Genes annotated directly: enables, ISS; IBA; IEA (7):
ABITRAM ESPNL FMNL1 MICALL2 TPM2 TPM4 WDR1

Genes annotated directly: enables, ISS; IEA (5):
- AMOTL2 (angiomotin like 2)
- DBNL (drebrin like)
- SLC6A4 (solute carrier family 6 member 4)
- TNNC1 (troponin C1, slow skeletal and cardiac type)
- TRPV4 (transient receptor potential cation channel subfamily V member 4)

Genes annotated directly: enables, IBA; IEA (7):
ACTN3, TMEM201, PPP1R9B, SPTBN5, CORO6, LASP1, ACTN2

Shown not to apply (4):
- EPS8L3 (EPS8 signaling adaptor L3): enables, IDA PMID:14565974
- LRPPRC (leucine rich pentatricopeptide repeat containing): enables, IDA PMID:12762840
- MAP1S : enables, IDA PMID:12762840
- UXT (ubiquitously expressed prefoldin like chaperone): enables, IDA PMID:12762840

Complexes and other annotated entities (4):
- AHNAK - Annexin A2 - S100-A10 complex: enables, IDA PMID:3126079
- Annexin A2 - S100-A10 complex: enables, IDA PMID:3126079
- F-actin capping protein complex, CAPZA1 variant: enables, IDA PMID:37228182
- Filamin A homodimer: enables, IDA PMID:2391361

Identifier: GO:0051015
Synonyms: F-actin binding
Parent terms: is a actin binding; is a protein-containing complex binding
